nucleolus organization
Arabidopsis thaliana, Gene Ontology annotations

A process that is carried out at the cellular level which results in the assembly, arrangement of constituent parts, or disassembly of the nucleolus.

Identifier: GO:0007000
Synonyms: nucleolus organisation
Parent terms: is a nucleus organization
Child terms with annotated genes: nucleologenesis (1); nucleolar chromatin organization (1)
Aspect: biological process
Evidence codes: IBA biological aspect of ancestor; IMP mutant phenotype

Genes annotated directly (2):
- ARP6 (actin-related protein 6): involved in, IBA
- EMB3006 (embryo defective 3006): acts upstream of or within, IMP PMID:34850467

Further genes annotated to more specific terms (2):
AT5G40530, AT5G62440
